TCF12 (transcription factor 12)
Homo sapiens, RegNetwork

Targets (675):
DHRS1 TMEM134 DLK2 ALX4 CRTAM TGFBI SRC SOX8 FXYD3 CYB561 ADORA1 CLEC17A SIX3 TP63 C16orf54 HOXD11 MSH3 DPEP1 MTRNR2L1 CREBBP MALAT1 MST1P2 LITAF SIM1 APP
LGALS7B DYNC2I1 KRT80 CAP1 PALLD GABRP KRT5 ST14 CEACAM21 H1-4 DALRD3 MEIS2 EBF3 CYP7B1 CRYBB1 TBX5 SERPINE2 H1-2 MSC SMARCE1 NKX2-1 LILRB1 SRPX AMZ1 TBR1
SIM2 VIT TSPO SLC15A4 PLCG2 NADK GPR15LG TNFRSF13B RTEL1 NBPF1 LTB4R NCF4 TP53AIP1 NEAT1 F2RL3 CELF2 MAP3K12 EVX2 DSC2 ALS2CL FMN1 RPL7 STAP1 ZIC1 FCER2
MYL1 MYL2 SPIB IFI27 POLR2J3 GNA15 TMEM150C TLR6 PAX1 CHMP4A SORL1 MRPL34 ZNF750 HOXA1 SOX10 SP140 ANO1 MDP1 CTU2 MSX1 OTP TMEM119 PPP1R15A CUZD1 HOXC5
H2BC21 LBX1-AS1 THBS1 MTRNR2L8 MAD1L1 DEGS2 SAMSN1 HOXB6 MEIS1 GPER1 SDR16C5 SDR42E1 TRAF4 SULT2A1 ID3 LBX1 ADIRF RASAL3 IER3 FADD HOXD3 ARMH3 TNS1 LSR FLOT1
LTB4R2 LAMP1 TLR10 PPFIA4 OTX1 PPP1R3E HOXB9 RNU11 TYW3 SEPTIN9 POU4F3 CD19 C1orf116 VWDE KIAA0930 SERPINB7 CXCR1 EOMES IL36G CHD6 OSR2 ANGPTL6 DMKN PTK2 LHX1
NDUFAF3 PROM2 ARHGAP32 DRAM2 KMT2E-AS1 DSG1 ZC3H7A DSG3 KRT75 PITX1 ASCL4 CLDN6 HSH2D RHOH LCP1 SERPINB3 IL21R SEMA3E PSME1 SHD FEZF2 H2AC11 ARSG GSDMA GSE1
MYOG CD79B ZFP36 ASCL1 UNCX SRL HMSD AFTPH DHFR FBXO40 DHRS2 GPR18 ANXA2R SERPINB2 DSC1 UNC45B BCL2A1 KLK10 FUT3 PGK1 STARD13 PMF1 PRDM8 EP300 ARHGAP24
JPH4 HOXA3 SUN1 YAP1 TNFRSF17 POU3F2 RNU12 KRT4 GPR183 DLX6-AS1 FOXD1 MLPH JUP SULT2B1 ISL1 HOXD12 TSPAN12 CCDC28B NPNT FANCA RUNX3 PCK2 TM9SF1 CAPN8 FOXG1
GATA3 CEACAM5 GATA3-AS1 LZTS1 CLDN9 RILPL2 SOX1 ACTB CD44 RNASE7 KLK6 CCR7 JUND BRCA1 MTRNR2L2 LDHA BARHL2 RBM38 SEMA7A HOXC11 FOXF2 IRX4 NR2E1 PPP1R13B STX5
ERCC1 MAP4K1 ALOX15B KRT14 AFAP1L2 HLX TFPI2 GATA4 LOC153684 NOP9 MYH14 USP4 PTPRB RTN2 ANK1 TCF3 NIBAN3 HAND1 BCAS1 PCK1 LAT TANC2 AFF3 MZB1 H2AC20
BSND HOXB4 CXCR3 CD37 TDRD1 POU2F2 SCIMP TNNC1 TSPAN14 BCAS4 PLEKHA6 IL17C CNFN APBB1IP ITGB7 RAPGEFL1 OPTN MMP10 PRRX1 HOXD13 H2BC5 EIF6 HNF4A NKX2-5 POU4F1
LGALS7 CORO1A HOXB3 IQCE CLDN1 HOXA11 TBX3 CPNE5 YTHDF2 CBFA2T3 ADORA2A BHLHE40 OGDH CHI3L2 ITGAX MNX1 CCNK BICDL3P FUT8 CACNG4 MSX2 GNPDA2 HOTAIR KMT2E RUBCNL
TLR1 GJB6 LHX2 HOXA11-AS TPD52 KRT222 RNF31 DLX6 DENND1C KLK8 AJUBA ANKRD30BL POU3F3 TINF2 CBX8 PDE4DIP CDKN2A FGFBP1 UBE2D3 UPK2 LRPPRC CDX2 ISG20 LINC01749 GRAMD2B
CDH15 KLC3 CHI3L1 NEUROG2 IL4I1 ZBP1 RABGGTA ZFHX3 OLIG3 EPCAM GFI1 CRYZL1 TBX15 ST6GALNAC2 HOXB5 ZCCHC7 NEK6 NXF3 AP1G2 DLX5 WNT7A KLF1 KLK7 CAPN9 KRT6A
P2RY2 PTPN6 RFTN1 CDK15 SERPINB10 HOXA5 ITGAL MYBPH KRT6C TGM1 MAGEA9 TMEM154 MSH2 GIMAP5 IL20RB NKG7 CDH1 PITX2 NKX2-3 PKM AMZ2P1 HOXC6 MAP1LC3B2 ASXL1 CDH24
NCOA3 ODC1 TRAPPC2L GPR132 HSP90AB1 PSTPIP1 TRIM69 ALDH3B2 ITGB4 HOXB8 IL12RB1 H2AC21 SELPLG SBSN SERPINA1 CEACAM6 IGFLR1 DMRT1 LINC00261 SPN LCK EBF2 PTF1A SGPP2 DUOX1
H2BC11 IL1RN LDLRAD4 CRYZ CALML5 NR2F1 LHX5 CALML3 EHF CRYBG1 NR2F2 PAX9 OTX2 LEKR1 TLR4 TNS4 DLX2 TRAF3 GJB4 PTGIR FAHD2B CENPM HOXC10 SASH3 SH3TC1
GJB5 ID2 C19orf33 KLK5 HOXA4 HOXD10 CSF2 HCAR2 THTPA TAPBPL CLNK CASP14 HCST PRSS23 TNFRSF13C PTMA DMRTA2 HOXA10 KRTDAP XG IRAG2 ATP13A4 TNFRSF6B DMBT1 RBM25
OTX2-AS1 RECQL5 HVCN1 LYPD3 SERPINB13 PAX3 HAS3 LYPD5 IGFL3 ID1 LNPK ZMIZ2 JUNB WWOX IL16 BPIFB2 GSC SLC2A4RG BIN1 LAPTM5 TLCD1 KRT18 HOXB7 NUCLEOLIN PAX2
ST3GAL1 PDE5A KRT17 A2ML1 IRF2 IGFL1 NAPSA ABHD11 CFLAR DOK7 LY86 POSTN EVL DUSP22 CBLN3 CEP15 TFAP2D PLEKHS1 CD59 CITED1 GATA6 DUSP2 PPIP5K2 SNX16 NFKBIA
RGS3 TRIM55 PARD6B UBALD2 MYO1B USP20 CCDC140 CD22 SERPINB5 CACNA1E PRKCB SCEL PERP ZBTB32 ANXA3 KRT16 EMX2 HAND2 HOXA2 ORAI2 DMRT2 APLP2 FRMD6 SFTA3 TLR7
KLK9 PAX6 ADTRP ZIC4 ETFB PSME2 LAMC2 C12orf57 CLLU1 MZT2B THSD4 HAND2-AS1 WDR74 KHNYN RSPH1 BCLAF1 HTRA1 EMC9 WDR54 CARS1 IGFBP1 KRT15 LOC100132215 TRPV3 MEF2D
MAST3 COL9A2 VAX2 GRHL3 SIX1 KRT13 BARHL1 DLX1 MDC1 KLK11 NR2F1-AS1 DCAF11 DMPK LHX9 CIDEB TSPOAP1 RCL1 P2RY10 GPR55 CEACAM1 KRT1 HSPB6 LSP1 FAM167B LYPD6B
NKX2-2 ROCK1P1 SP9 HOXD8 ATP6V0D1 HOXD9 CKM POLR2A PAX7 MYO3B TFAP2A CARINH SIRPB1 CAPS P2RY8 P2RY11 MX2 NKX2-6 FBXW7 DYNLL2 SOX17 ARL4A BCL2L2 PPAN LIME1
DUOXA1 DARS1 CROCCP2 IL2RG EPS15L1 APOB CD79A GMPR2 BIRC3 SLC7A5P2 MMRN2 LINC00910 BCL3 PTHLH CAPG DENND2D EN2 KRT19 CD70 EBI3 CALCR ICOS FCMR ARPC1A RPS4X
KRT31 SLC35D4 EN1 TMEM40 H4C2 IKZF3 SLC16A14 LAMA3 PTPRC IPO4 NLE1 FGD2 HEPHL1 RIPOR3 HOXA9 ZMYND8 GJB3 PHOX2B SRCAP SLC2A5 EMX2OS CYP1B1 NECTIN4 ICAM3 PPP1R18
